# Netrin module, non-TIMP type

Organism: Homo sapiens
Source: Harmonizome dataset InterPro Predicted Protein Domain Annotations
Set type: protein domain
Association: protein-protein domain associations by sequence similarity to domain signatures
Measurement: association by computational motif search

Genes (18):
ADAMTSL5, C3, C4A, C4B_2, C5, FRZB, NTN1, NTN3, NTN4, NTN5, PCOLCE, PCOLCE2, SFRP1, SFRP2, SFRP4, SFRP5, WFIKKN1, WFIKKN2

Link: https://www.ebi.ac.uk/interpro/entry/IPR018933
